Persea americana: curated Gene Ontology annotations
Source: UniProt-GOA
Evidence codes: IDA direct assay; ISS sequence or structural similarity

chitin catabolic process (biological process, GO:0006032)
- chi1 (Endochitinase): involved in, IDA PMID:9679856; involved in, IDA PMID:9774427

defense response to fungus (biological process, GO:0050832)
- chi1: involved in, IDA PMID:9774427

chitin binding (molecular function, GO:0008061)
- chi1: enables, IDA PMID:10231327; enables, IDA PMID:9679856

chitinase activity (molecular function, GO:0004568)
- chi1: enables, IDA PMID:9774427

endochitinase activity (molecular function, GO:0008843)
- chi1: enables, IDA PMID:9679856; enables, IDA PMID:9774427

phenylalanine ammonia-lyase activity (molecular function, GO:0045548)
- PAL (Phenylalanine ammonia-lyase): enables, ISS
